Set: intracellular protein transport (GO:0006886)
Species: Caenorhabditis elegans
Database: WormEnrichr library GO Biological Process GeneRIF Predicted zscore
Set type: genes predicted for the term from their co-expression with genes already linked to it

Genes (200):
abts-3, ace-2, acy-1, acy-3, aex-3, apa-2, atgp-1, B0198.3, bam-2, bar-1, bug-1, C11E4.6, C26D10.6, C34F6.10, camt-1, cca-1, ccb-1, cdh-1, ceh-18, cfi-1, che-3, ckr-2, cla-1, clc-8, clip-1,
cpna-5, ctbp-1, daf-5, deb-1, dep-1, dgk-1, dgk-3, DH11.5, dlk-1, dmsr-1, dnbp-1, dop-5, dre-1, dyc-1, dyn-1, dys-1, egl-10, egl-15, egl-19, egl-2, egl-44, egl-8, exc-5, exc-7, F10E7.9,
F10G8.8, F21D12.3, F28C1.3, F28E10.1, F32B5.7, F33G12.6, F43B10.1, fln-2, fmil-1, frm-3, gap-1, gbb-1, gei-1, gfrl-1, gpa-7, gpcp-1, H10E21.5, H11E01.3, hda-4, hif-1, hlb-1, hlh-30, ilcr-1, inx-1, jac-1,
jip-1, jnk-1, jph-1, K05F1.6, K09F5.6, kcc-2, kin-1, kin-2, kin-29, klc-2, klp-4, lad-2, lec-3, lev-10, lgc-39, lim-9, lin-14, lin-17, lin-2, lin-59, M02E1.1, madd-2, marc-5, max-1, mgl-2,
mig-39, mlk-1, mpz-1, mrp-1, nca-2, ncx-2, nep-11, nep-2, nep-21, nep-26, nhr-1, nlg-1, nlr-1, nrx-1, olrn-1, pde-1, pde-4, pde-6, pdfr-1, pef-1, pitp-1, plc-1, plx-2, pry-1, ptl-1,
ptp-1, ptp-3, qui-1, rbc-1, rbf-1, rgs-6, rhgf-1, rig-3, rig-6, rpm-1, rpy-1, sad-1, saeg-1, sem-4, shn-1, sipa-1, slo-1, sma-9, soc-2, spc-1, spv-1, sup-37, syd-1, syg-1, T12A7.2,
T13H5.1, T23F2.2, T28D6.4, tag-278, tax-6, tmc-1, tmem-24, tom-1, tpa-1, trk-1, tub-2, twk-2, uig-1, unc-1, unc-10, unc-103, unc-104, unc-13, unc-14, unc-16, unc-18, unc-2, unc-36, unc-41, unc-43,
unc-44, unc-49, unc-53, unc-64, unc-68, unc-7, unc-70, unc-73, unc-79, unc-80, unc-82, unc-83, unc-9, vhp-1, W03G11.4, wdfy-3, wdr-62, Y54G2A.26, Y64G10A.7, zag-1, ZC190.4, zfh-2, ZK265.7, ZK287.1, zoo-1
